ACAD10
Homo sapiens, miEAA, NPInter mature

microRNAs (14):
- hsa-miR-27a-3p
- hsa-miR-592
- hsa-miR-224-3p
- hsa-miR-448
- hsa-miR-576-3p
- hsa-miR-29b-2-5p
- hsa-miR-27b-3p
- hsa-miR-214-3p
- hsa-miR-1184
- hsa-miR-761
- hsa-miR-875-3p
- hsa-miR-1910-5p
- hsa-miR-759
- hsa-miR-101-3p
